Organism: Danio rerio
Source: FishEnrichr library GO Biological Process 2018
Set type: genes annotated to a Gene Ontology biological process

Genes (10):
cdc42, cdc42l, cdc42l2, rhoj, rhoq, rhoua, rhoub, rhov, shtn1, si:ch211-133l11

Gene set: Cdc42 protein signal transduction (GO:0032488)
